# positive regulation of interleukin-15 production

Organism: Rattus norvegicus
Source: Gene Ontology annotations
Aspect: biological process
Evidence codes: ISO sequence orthology

Any process that activates or increases the frequency, rate, or extent of interleukin-15 production.

Genes annotated directly (1):
- Tirap (TIR domain containing adaptor protein): involved in, ISO

Identifier: GO:0032738
Synonyms: positive regulation of IL-15 production; up regulation of interleukin-15 production; up-regulation of interleukin-15 production; upregulation of interleukin-15 production
Parent terms: is a positive regulation of cytokine production; is a regulation of interleukin-15 production
Regulates: positively regulates interleukin-15 production
